# GOBP_VIRAL_LIFE_CYCLE

Organism: Homo sapiens
Source: MSigDB 2026.2.Hs, GO biological process

viral life cycle

Members (238):
ACE2, ACP2, ADAR, ADARB1, AGTR1, AICDA, APOBEC3A, APOBEC3B, APOBEC3C, APOBEC3D, APOBEC3F, APOBEC3G, APOBEC3H, APOE, ARK2N, ARL8B, AVP, AVPR1B, AXL, BANF1, BCL2, BICD1, BSG, BST2, BTBD17,
CAV1, CAV2, CBL, CCL2, CCL5, CCL8, CCNK, CCR5, CD209, CD28, CD4, CD55, CD81, CH25H, CHMP1A, CHMP1B, CHMP2A, CHMP2B, CHMP3, CHMP4A, CHMP4B, CHMP4BP1, CHMP4C, CHMP5, CHMP6,
CHMP7, CLDN1, CLDN6, CLDN9, CLEC4G, CLEC4M, CLEC5A, CNOT7, CR2, CSNK2B, CTBP1, CTBP2, CTSB, CTSL, CXCL8, CXCR4, CXCR6, DAG1, DDB1, DDX3X, DDX5, DDX56, DDX6, DEK, DPP4,
EIF2AK2, EIF2AK4, EPS15, FAM111A, FBXL2, FKBP6, FMR1, FURIN, GAS6, GBP7, GPR15, GRK2, HACD3, HAVCR1, HMGA2, HMGB1, HS3ST5, HSP90AB1, HYAL2, ICAM1, IFI16, IFIH1, IFIT1, IFIT5, IFITM1,
IFITM2, IFITM3, IFNB1, IFNL3, IL32, ILF3, INPP5K, INSR, ISG15, ISG20, ITCH, ITGAV, ITGB3, JPT2, KPNA2, KPNA6, LAMP3, LAMTOR5, LARP1, LGALS1, LGALS9, LRP1, LRP4, LRRC15, LRSAM1,
LTF, MAVS, MIR221, MIR222, MVB12A, MVB12B, MX1, MYH10, MYH9, N4BP1, NECTIN1, NECTIN2, NECTIN3, NECTIN4, NEDD4, NFIA, NMT2, NOTCH1, NPC1, NR5A2, NRP1, OAS1, OAS2, OAS3, OASL,
P4HB, PABPC1, PC, PCBP1, PCBP2, PCBP3, PCSK5, PDCD6IP, PDE12, PHB1, PIKFYVE, PKN2, PLSCR1, PPIA, PPID, PPIE, PPIH, PPP1R15A, PRKN, PROX1, PVR, RAB1A, RAB1B, RAB1C, RAB43,
RAB7A, RAD23A, RNASEK, RNASEL, RSAD2, SHFL, SIGLEC1, SIVA1, SLAMF1, SLC20A2, SLC3A2, SLC6A19, SLC7A1, SLPI, SMARCB1, SMC5, SMC6, SMPD1, SPCS1, SRC, SRPK1, SRPK2, STAU1, TARBP2, TBC1D20,
TMEM39A, TMEM41B, TMPRSS2, TMPRSS4, TNF, TNIP1, TOP2A, TOP2B, TPCN1, TPCN2, TRIM15, TRIM6, TRIM62, TSG101, TYRO3, USP6NL, VAMP8, VAPA, VAPB, VCP, VLDLR, VPS28, VPS37A, VPS37B, VPS37C,
VPS37D, VPS4A, VPS4B, WWP1, WWP2, XPR1, ZBED1, ZC3H12A, ZC3HAV1, ZNF502, ZNF639, ZNFX1, ZNRD2

Exact source: GO:0019058
